peptidyl-serine dephosphorylation (GO:0070262)
Danio rerio, FishEnrichr library GO Biological Process GeneRIF

Set type: genes linked to the term through PubMed papers that mention both

Genes (16):
ppfia1, stat6, camk1da, ptpa, cdk9, tbk1, ppp1r12a, stat3, larp7, ptpn9a, mapk3, kif7, hipk2, ppp1cb, mapk1, camk1db
